# GUCUCUU

Organism: Mus musculus
Source: miEAA, miRBase Seed family mature

microRNAs (1):
- mmu-miR-7221-5p
